Organism: Homo sapiens
Source: ChEA3, GTEx co-expression library
Content: the 300 genes whose expression follows the factor's most closely across GTEx samples

Co-expressed genes (300):
HOXB13, KLK4, SLC45A3, KLK2, ACP3, CREB3L4, RDH11, SPDEF, KLKP1, ANO7, SLC30A4, KLK3, CHRNA2, LINC01926, STEAP2, POTEH, LMAN1L, ZNF761, FOXA1, NEFH, PRAC1, TRPM8, AMD1, TPM3P9, POTEM,
PCAT4, POTEG, CPLX3, PRAC2, HOXA11-AS, FOLH1, ZNF613, TTC6, OR51E2, TMPRSS2, CPNE4, LINC01297, RLN1, MLPH, LSAMP-AS1, CYP4F30P, ZNF827, PCGEM1, C19orf48P, RAB6D, AP1B1P1, CFAP69, DMXL1, PAK1IP1, ELK4,
DUXAP8, SOCS2-AS1, PRIM2, NPY, ZNF350, SORD, RCAN3, FAAH, LINC00161, CBR3-AS1, LINC02297, SERHL, NCAPD3, GCNT2, CBFA2T2, LINC01213, TRPV6, GATA2, RFPL1, RFPL2, NEDD4L, MESP1, PART1, TMEM141, POTEE,
PNPLA7, ALDH1A3, ALOX15B, ARLNC1, SP8, AZGP1, MON1B, PMEPA1, PDE11A, CENPN, CDH26, PICK1, LINC02171, LINC01748, RPLP0P2, PRDM8, ARFIP2, DSCAM-AS1, CDYL2, SHROOM1, USP43, CPAMD8, GLB1L3, ABCC4, POTEJ,
CANT1, NUMA1, FZD10-AS1, GLB1L2, GAPLINC, EFCAB12, KCNH6, PAGE4, ZNF789, HMG20B, SPATC1L, ARHGEF38-IT1, NANS, SERPINB11, LRRC26, SLC15A2, UPK3A, RABEP2, HOXA13, BPIFA4P, PLPP1, TRIM68, ATP2C1, EBF4, PCOTH,
ARG2, SNORA41B, MEAF6, WNK4, NPDC1, ZNF875, GABRG3, TBC1D8, CHD3, CPA6, C8orf82, OR51E1, ZNF350-AS1, ZNF615, CEACAM22P, SLC39A6, EXOC7, TUSC8, SNORD88A, BMPR1B, LINC01659, PCAT18, SYT7, SGSM3, TGM4,
LRRC75B, PAK4, ST8SIA6-AS1, TMCO4, ZNF813, SYNE4, ZNF589, STEAP2-AS1, SLC44A4, OR2C3, DPP4, RHPN2, GREB1, PCAT29, TBX3, RWDD2A, FAM111A, CHRM1, EVX1, MALT1, FBXL8, UNC13B, TRPM4, THUMPD1, ARHGEF38,
TMEM63A, TMEM198B, CUX2, ARHGAP8, LINC01036, ZNF692, ENTPD6, KCNN4, GRHL2, CORO1B, PCA3, GOLGB1, TESK2, AR, SLC16A8, COL9A1, GLIS1, CRACR2A, RLN2, CYB561, HMGXB3, CYP4F62P, ISL1, CDC42EP5, LINC01594,
ABHD11, SOCS2, LPAR3, LRRC14, CENPX, ARHGAP6, GCSAML, CEP89, NTF4, ANAPC2, LINC02418, H2BC5, PLPP5, CDK3, POTEI, MIR200CHG, CLUL1, TXNRD2, SPON2, RNF185, GALNT7, HERPUD1, ZNF532, EPHA5-AS1, DHRS7,
NBL1, SYTL1, BIK, NME4, AFF3, LINC00964, TMSB15A, NAAA, CCDC183, FBN3, ZNF432, ATG4B, CDAN1, IL17RC, VPS54, STYK1, TPD52, ZNF816, ACOXL, AZGP1P1, BPIFB2, SMIM31, SMS, SOX14, URB1,
JPT2, HSF4, ZNF587, ANKH, C6orf58, RAB6C-AS1, PDXDC1, ERGIC1, CCDC125, CREB3L1, ASTN2, ZNF226, KDM4B, TXLNGY, GOLGA2P7, MUC5B, RASEF, TTC39A-AS1, ACSL3, TMEFF2, COG7, SEC11C, ARRDC1, GLMP, H2BC21,
TRPV4, PGM3, ATP2C2-AS1, COL7A1, SLC25A16, PPP1R26-AS1, FARP1, ATP6V1G1, TCN1, TSTD1, NME3, SLC22A23, GLO1, MIA3, CGNL1, BRAT1, NOL3, ZG16B, CFAP44, GOLM1, NSUN5P1, STK39, NLRP8, OLMALINC, FAM111A-DT

Transcription factor: NKX31
